Organism: Homo sapiens
Source: Enrichr library ARCHS4 TFs Coexp
Set type: genes whose expression correlates most with the named gene across public RNA-seq samples
Resource: http://amp.pharm.mssm.edu/archs4

Genes (299):
ABCA17P, AC007325.1, AC007326.1, AC012454.4, AC024560.3, ACBD7, ACTG1P9, ADGRV1, AFG2A, AGBL4, AGGF1P1, AGO3, AMD1P4, AMN1, ANKRD17, ANKRD20A18P, ANKRD26, ANKRD36, ANKRD36B, AP006285.1, AP006285.2, AP4S1, ARMH4, ASB3, ATAD5,
ATP6V0A2, ATP8A2P2, ATXN10, BAZ2B, BMS1P4, C18orf32, C2orf81, C2orf92, C6orf141, CACNB4, CADM1, CARM1LP, CATIP, CBR4, CBX5, CCNJ, CD200, CDADC1, CDCA4P1, CDH8, CEACAM22P, CEP97, CERS5, CFAP97D1, CH17-472G23.2,
CHEK2, CIBAR1P2, CLN5, CNN3, COQ8B, CRMP1, CSNK1A1, CSPG4P12, CTAGE11P, CTD-2272G21.2, CTD-2514C3.1, CTD-2542C24.2, CTD-2554C21.2, CTD-3006G17.2, CYB5R5, DCAKD, DCDC1, DDX5, DDX50P1, DDX51, DISP2, DNAH14, DRC8, DZIP3, EFCAB5,
EPS15P1, ETFRF1, EXOSC2, EXOSC6, FAM204A, FAM221A, FITM2, FSD1L, FSD2, FTLP12, FZD3, GAGE10, GALR1, GJA9, GPHN, GPM6B, GRM6, GRM7, HCAR1, HLA-L, HNRNPA1P19, IFT80, INTS6L, IZUMO2, KBTBD6,
KCNN3, KCNV1, KIDINS220, KIR3DX1, KLHL26, KLHL27, KMT2C, KMT2E, KRABD2, LCTL, LDAH, LDHAL6CP, LINC00674, LINC02210, LL0XNC01-240C2.1, LRRC36, MAGED4, MAP3K13, MARCHF6, MBD5, MBIP, MCPH1, MDM4, MED17, MKRN9P,
MRPL42, MRPS17P1, MTRNR2L12, MVB12B, N4BP2L2, NAA35, NDUFB1P2, NHLRC2, NHLRC3, NREP, NUGGC, ODCP, OLA1P3, OR4A14P, OR7E28P, ORC4, PAAF1, PABPC1P11, PACRGL, PAPLN, PBOV1, PCDHA9, PCDHGA8, PCM1, PGBD1,
PIGM, PJA1, PNLIPP1, PPIP5K2, PRDM16, PSPHP1, PTGR2, PUM1, QPCTL, RALGAPA1, RARRES2P1, RBBP4P1, RBM12B, RFX3, RIMKLB, RO60, RP1-34L19.1, RP1-76C18.1, RP11-1016B18.1, RP11-177B4.1, RP11-17M15.2, RP11-217O12.1, RP11-244E17.1, RP11-266L9.1, RP11-307A17.2,
RP11-386I23.1, RP11-413E6.11, RP11-428G5.7, RP11-586D19.1, RP11-611L7.2, RP11-646I6.3, RP11-724O16.1, RP11-74M13.4, RP11-805L22.2, RP3-449O17.1, RP3-465N24.5, RP5-1000K24.2, RPL12P44, RPL32P28, RRN3P1, RUFY2, SCAI, SCLT1, SERTAD4BP, SFXN2, SGCE, SGK3, SH2D6, SHPRH, SLC30A2,
SLC30A9, SLC35E2A, SLC60A1, SLC60A2, SLIRP-OT1, SMARCE1, SNCAIP, SPATA6L, SPEF2, SRGAP3, SSBP2, STAG3L2, SUZ12P1, TBCK, TCEANC2, TCP11L1, TERB1, TEX9, THNSL1, TIA1, TLE1P1, TMA16P1, TMA16P2, TMEM105, TMEM128,
TMEM192, TMPRSS11BNL, TRIM13, TRIM52, TSPAN3, TSPYL1, TTC33, TUT4, TYW5, UGGT2, UQCRHL, UTP20, VPS45, WDR17, WHAMMP3, WSB1, XRCC2, XX-CR54.1, YWHAQ, ZBED5, ZBTB25, ZBTB8B, ZC3H12B, ZDHHC15, ZFP14,
ZNF100, ZNF138, ZNF250, ZNF253, ZNF273, ZNF284, ZNF292, ZNF320, ZNF347, ZNF382, ZNF397, ZNF426, ZNF431, ZNF432, ZNF460, ZNF493, ZNF506, ZNF544, ZNF549, ZNF558, ZNF559-ZNF177, ZNF562, ZNF566, ZNF568, ZNF570,
ZNF577, ZNF583, ZNF585A, ZNF587, ZNF606, ZNF611, ZNF620, ZNF626, ZNF665, ZNF674, ZNF708, ZNF714, ZNF737, ZNF738, ZNF766, ZNF774, ZNF789, ZNF79, ZNF793, ZNF8, ZNF814, ZNF850, ZNF891, ZYG11A

Set: ZNF594 human tf ARCHS4 coexpression
